Organism: Homo sapiens
Source: miEAA, GO Annotations indirect mature

microRNAs (194):
hsa-miR-548g-5p, hsa-miR-1324, hsa-miR-6512-3p, hsa-miR-495-5p, hsa-miR-8054, hsa-miR-502-3p, hsa-miR-3617-3p, hsa-miR-6499-3p, hsa-miR-548bb-5p, hsa-miR-92a-2-5p, hsa-miR-378g, hsa-miR-4793-3p, hsa-miR-4643, hsa-miR-30d-5p, hsa-miR-139-3p, hsa-miR-6746-5p, hsa-miR-6760-3p, hsa-miR-619-5p, hsa-miR-548j-5p, hsa-miR-193b-3p, hsa-miR-501-5p, hsa-miR-877-5p, hsa-miR-3192-5p, hsa-miR-744-5p, hsa-miR-559,
hsa-miR-4291, hsa-miR-8485, hsa-miR-4433a-3p, hsa-miR-377-5p, hsa-miR-922, hsa-miR-6795-5p, hsa-miR-455-3p, hsa-miR-2114-5p, hsa-miR-4452, hsa-miR-548o-5p, hsa-miR-6729-5p, hsa-miR-766-3p, hsa-miR-7109-5p, hsa-miR-548ae-5p, hsa-miR-30e-3p, hsa-miR-20b-3p, hsa-miR-6844, hsa-miR-548h-5p, hsa-miR-1910-3p, hsa-miR-548as-3p, hsa-miR-382-5p, hsa-miR-421, hsa-miR-34b-3p, hsa-miR-106b-5p, hsa-miR-155-5p,
hsa-miR-548av-5p, hsa-miR-548ar-5p, hsa-miR-568, hsa-miR-9-5p, hsa-miR-4768-3p, hsa-miR-548q, hsa-miR-4277, hsa-miR-501-3p, hsa-miR-1827, hsa-miR-4472, hsa-miR-4726-5p, hsa-miR-548am-5p, hsa-miR-6771-5p, hsa-miR-7703, hsa-miR-4646-5p, hsa-miR-548b-5p, hsa-miR-6880-5p, hsa-miR-373-5p, hsa-miR-3668, hsa-miR-548y, hsa-miR-548i, hsa-miR-6860, hsa-miR-4649-5p, hsa-miR-1468-3p, hsa-miR-4670-3p,
hsa-miR-548as-5p, hsa-miR-30d-3p, hsa-miR-6134, hsa-miR-96-5p, hsa-miR-548ay-5p, hsa-miR-4487, hsa-miR-6804-3p, hsa-miR-548ag, hsa-miR-548ab, hsa-miR-3187-5p, hsa-miR-6840-3p, hsa-miR-939-3p, hsa-miR-3622b-5p, hsa-miR-616-3p, hsa-miR-625-5p, hsa-miR-30a-3p, hsa-miR-371b-5p, hsa-miR-1292-3p, hsa-miR-3612, hsa-miR-6500-3p, hsa-miR-5189-5p, hsa-miR-6508-3p, hsa-miR-3614-5p, hsa-miR-378a-5p, hsa-miR-4650-5p,
hsa-miR-4477a, hsa-miR-2681-5p, hsa-miR-4455, hsa-miR-574-5p, hsa-miR-548d-5p, hsa-miR-16-5p, hsa-miR-326, hsa-miR-1200, hsa-miR-3165, hsa-miR-4999-3p, hsa-miR-548c-5p, hsa-miR-17-3p, hsa-miR-3160-3p, hsa-miR-6867-5p, hsa-miR-2467-3p, hsa-miR-372-5p, hsa-miR-3713, hsa-miR-4640-5p, hsa-miR-558, hsa-miR-214-3p, hsa-miR-4680-3p, hsa-miR-548aw, hsa-miR-3619-5p, hsa-miR-548n, hsa-miR-548ap-5p,
hsa-miR-425-3p, hsa-miR-548l, hsa-miR-6511a-5p, hsa-miR-548f-5p, hsa-miR-7977, hsa-miR-215-3p, hsa-miR-4257, hsa-let-7a-5p, hsa-miR-5588-3p, hsa-miR-4447, hsa-miR-4486, hsa-miR-1285-3p, hsa-miR-761, hsa-miR-4314, hsa-miR-665, hsa-miR-29c-3p, hsa-miR-616-5p, hsa-miR-5196-5p, hsa-miR-548aq-5p, hsa-miR-548w, hsa-miR-500a-5p, hsa-miR-548a-5p, hsa-miR-548ad-5p, hsa-miR-4252, hsa-miR-548aj-5p,
hsa-miR-6887-5p, hsa-miR-576-3p, hsa-miR-4714-3p, hsa-miR-2276-5p, hsa-miR-3140-5p, hsa-miR-6720-5p, hsa-miR-1910-5p, hsa-miR-6516-5p, hsa-miR-6086, hsa-miR-661, hsa-miR-324-5p, hsa-miR-30e-5p, hsa-miR-548p, hsa-miR-500a-3p, hsa-miR-203a-5p, hsa-miR-34a-3p, hsa-miR-548ak, hsa-miR-186-5p, hsa-miR-302c-5p, hsa-miR-649, hsa-miR-6885-5p, hsa-miR-8071, hsa-miR-4687-5p, hsa-miR-19a-3p, hsa-miR-548au-5p,
hsa-miR-371a-5p, hsa-miR-19b-3p, hsa-miR-5683, hsa-miR-330-5p, hsa-miR-328-5p, hsa-miR-1-3p, hsa-miR-6735-3p, hsa-miR-612, hsa-miR-6506-5p, hsa-miR-4747-5p, hsa-miR-548x-5p, hsa-miR-508-5p, hsa-miR-506-5p, hsa-miR-195-3p, hsa-miR-548k, hsa-miR-5584-3p, hsa-miR-197-3p, hsa-miR-650, hsa-miR-204-3p

microRNA set: methenyltetrahydrofolate cyclohydrolase activity (GO:0004477)
